Compound: TENAMFETAMINE
Species: Homo sapiens
Database: Probes & Drugs

Targets (20):
- ADRA2A (adrenoceptor alpha 2A): biochemical pActivity 5.78
- ADRA2B (adrenoceptor alpha 2B): biochemical pActivity 6.16
- ADRA2C (adrenoceptor alpha 2C): biochemical pActivity 6.64
- HTR1A (5-hydroxytryptamine receptor 1A): biochemical pActivity 5.42
- HTR1B (5-hydroxytryptamine receptor 1B): biochemical pActivity 6.45
- HTR1D (5-hydroxytryptamine receptor 1D): biochemical pActivity 6.45
- HTR1F (5-hydroxytryptamine receptor 1F): biochemical pActivity 6.45
- HTR2A (5-hydroxytryptamine receptor 2A): biochemical pActivity 5.56
- HTR2B (5-hydroxytryptamine receptor 2B): biochemical pActivity 6.91
- HTR2C (5-hydroxytryptamine receptor 2C): biochemical pActivity 5.19
- HTR3A (5-hydroxytryptamine receptor 3A): biochemical pActivity 6.45
- HTR3B (5-hydroxytryptamine receptor 3B): biochemical pActivity 6.45
- HTR4 (5-hydroxytryptamine receptor 4): biochemical pActivity 6.45
- HTR5A (5-hydroxytryptamine receptor 5A): biochemical pActivity 6.45
- HTR5BP (5-hydroxytryptamine receptor 5B, pseudogene): biochemical pActivity 6.45
- HTR6 (5-hydroxytryptamine receptor 6): biochemical pActivity 6.45
- HTR7 (5-hydroxytryptamine receptor 7): biochemical pActivity 5.45
- SLC6A2 (solute carrier family 6 member 2): biochemical pActivity 6.58
- SLC6A3 (solute carrier family 6 member 3): inhibitor; biochemical pActivity 6.05; cellular pActivity 5.42
- SLC6A4 (solute carrier family 6 member 4): inhibitor; biochemical pActivity 6.32; cellular pActivity 5.64
